Asherman's syndrome
Homo sapiens, Enrichr library Rare Diseases AutoRIF ARCHS4 Predictions

Set type: genes associated with a disease
Resource: https://amp.pharm.mssm.edu/geneshot/

Genes (200):
FLNA, TBC1D2B, LAMA4, TSPAN4, LAMC1, FOXM1, LMNB1, COL12A1, KIRREL1, WDR1, ABCC1, SLC7A1, NUP205, PARVA, NCAPD3, PALM2AKAP2, KIFC1, PTBP1, LMNB2, LOXL2, GCN1, ADAMTS2, RARG, C1R, SUPT6H,
HCFC1, LTBP2, PRRX1, NID1, NIBAN2, CCDC80, PLXNB2, COL5A1, TCF19, GAS6, RFWD3, KIF11, CCN1, COL1A1, TRAM1, ACTN1, SLFN11, LRP1, NOTCH2, EVC, KANK2, TICRR, FBN1, RUNX1, PIEZO1,
ANKLE2, CDH11, SMC1A, ITGBL1, NCAPG2, ERLIN1, TFDP1, SEC61A1, TRIO, MXRA8, TRAM2, FBLN2, FAM120A, VASN, FBLN5, C1S, SH3PXD2A, SLC1A5, MCM2, MYO1C, ESYT2, HEATR1, LAMB2, CYBRD1, CNOT12,
CRIM1, TM9SF3, PCOLCE, SCARF2, FSTL1, MYOF, RPTOR, BGN, NUP153, TPX2, TAGLN, SRCAP, HNRNPUL1, PXDC1, UGGT1, HNRNPL, ECM2, GNG12, COL16A1, MCM4, NCAPD2, MRGPRF, HSPG2, URB1, PRPF8,
MCM3, CLIC4, CD248, UHRF1, MMP2, ACTN4, UBR4, MDN1, DDR2, IGFBP7, HDLBP, PRC1, MYLK, INCENP, GANAB, SHC1, STEAP3, KDM5C, IPO7, SNX33, CALR, BLTP2, PTK7, GALNT2, CNOT1,
LRRC59, NEMP1, FRMD6, SLC2A10, UPF1, ATAD2, MYH9, COL6A2, LIMA1, EHD2, IQGAP3, FN1, COL6A1, OSBPL3, EMP1, LOX, ENG, NDST1, CREB3L1, SLC12A4, ASPM, SEC16A, SERPINH1, ADGRA2, HUWE1,
TMPO, ESPL1, ZFP91, EIF3B, MRC2, NUP188, RRBP1, TRRAP, SMC4, JCAD, LAMB1, ADCY3, DDX11, EFEMP2, EIF4G1, ARHGAP11A, ITGB1, SYDE1, HEG1, EMILIN1, TWIST2, NEK7, ANKRD52, YAP1, MYBBP1A,
EPAS1, EXT1, RECK, ZDHHC5, PTPN14, CALD1, TPM4, MMP14, CAVIN1, TASOR2, ABL1, CAD, CHPF2, STOM, POGLUT3, ISLR, NPLOC4, PODN, PI4K2B, LMNA, PPRC1, MCM7, HNRNPU, NUP98, TLN1
